NF-kappaB binding
Gallus gallus, Gene Ontology annotations

Binding to NF-kappaB, a transcription factor for eukaryotic RNA polymerase II promoters.

Identifier: GO:0051059
Parent terms: is a RNA polymerase II-specific DNA-binding transcription factor binding
Aspect: molecular function
Evidence codes: IBA biological aspect of ancestor; IDA direct assay; IEA electronic annotation; ISS sequence or structural similarity

Genes annotated directly (5):
- COMMD7 (COMM domain containing 7): enables, IBA; IEA
- FAF1 (Fas associated factor 1): enables, IBA; IEA
- NFKB1 (nuclear factor kappa B subunit 1): enables, IDA PMID:3140380
- NFKBIA (NFKB inhibitor alpha): enables, IBA; ISS
- NPM1 (nucleophosmin): enables, ISS

Genes annotated directly: enables, IBA (5):
BCL10 NFKBIE ANKRD42 COMMD6 COMMD8

Genes annotated directly: enables, IEA (13):
- HDAC1 (histone deacetylase 1)
- TAF4B (TATA-box binding protein associated factor 4b)
- HIF1AN (hypoxia inducible factor 1 alpha subunit inhibitor)
- CDK5RAP3 (CDK5 regulatory subunit associated protein 3)
- AKAP8 (A-kinase anchor protein 8-like)
- EP300 (E1A binding protein p300)
- HDAC3 (histone deacetylase 3)
- TP53BP2 (tumor protein p53 binding protein 2)
- PDCD11 (programmed cell death 11)
- HDAC2 (histone deacetylase 2)
- CPNE1 (copine 1)
- NOTCH2 (notch 2)
- RNF25 (ring finger protein 25)
